immune complex clearance
Bos taurus, Gene Ontology annotations

A process directed at removing immune complexes from the body. Immune complexes are clusters of antibodies bound to antigen, to which complement may also be fixed, and which may precipitate or remain in solution.

Identifier: GO:0002434
Parent terms: is a immune effector process
Aspect: biological process
Evidence codes: ISS sequence or structural similarity

Genes annotated directly (1):
- CLU (clusterin): involved in, ISS
